Organism: Saccharomyces cerevisiae
Source: YeastEnrichr library GO Molecular Function 2018
Set type: genes annotated to a Gene Ontology molecular function

Genes (43):
- ALG1 (chitobiosyldiphosphodolichol beta-1,4 mannosyltransferase)
- ALG11 (alpha-1,2-mannosyltransferase ALG11)
- ALG12 (dolichyl-P-Man:Man(7)GlcNAc(2)-PP-dolichol alpha-1,6-mannosyltransferase)
- ALG2 (GDP-Man:Man(1)GlcNAc(2)-PP-dolichol alpha-1,3-mannosyltransferase)
- ALG3 (dolichyl-P-Man:Man(5)GlcNAc(2)-PP-dolichol alpha-1,3-mannosyltransferase)
- ALG9 (dolichyl-P-Man:Man(6)GlcNAc(2)-PP-dolichol alpha-1,2-mannosyltransferase)
- ANP1 (Anp1p)
- CSH1 (mannosylinositol phosphorylceramide synthase catalytic subunit CSH1)
- DPM1 (dolichyl-phosphate beta-D-mannosyltransferase)
- GPI10 (putative glycosylphosphatidylinositol-alpha 1,2 mannosyltransferase)
- GPI14 (glycosylphosphatidylinositol-alpha 1,4 mannosyltransferase I)
- GPI18 (GPI-anchor transamidase GPI18)
- HOC1 (alpha-1,6-mannosyltransferase)
- KRE2 (alpha-1,2-mannosyltransferase KRE2)
- KTR1 (alpha-1,2-mannosyltransferase KTR1)
- KTR2 (mannosyltransferase KTR2)
- KTR3 (mannosyltransferase KTR3)
- KTR4 (putative mannosyltransferase)
- KTR5 (putative mannosyltransferase)
- KTR6 (putative mannosyltransferase)
- KTR7 (putative mannosyltransferase)
- MNN1 (alpha-1,3-mannosyltransferase MNN1)
- MNN10 (alpha-1,6-mannosyltransferase)
- MNN11 (alpha-1,6-mannosyltransferase)
- MNN2 (alpha-1,2-mannosyltransferase MNN2)
- MNN5 (alpha-1,2-mannosyltransferase MNN5)
- MNN9 (mannosyltransferase complex subunit MNN9)
- MNT2 (alpha-1,3-mannosyltransferase MNT2)
- MNT3 (alpha-1,3-mannosyltransferase MNT3)
- MNT4 (putative alpha-1,3-mannosyltransferase)
- OCH1 (initiation-specific alpha-1,6-mannosyltransferase)
- PBN1 (Pbn1p)
- PGA1 (Pga1p)
- PMT1 (dolichyl-phosphate-mannose-protein mannosyltransferase PMT1)
- PMT2 (dolichyl-phosphate-mannose-protein mannosyltransferase PMT2)
- PMT3 (dolichyl-phosphate-mannose-protein mannosyltransferase PMT3)
- PMT4 (dolichyl-phosphate-mannose-protein mannosyltransferase)
- PMT5 (putative dolichyl-phosphate-mannose-protein mannosyltransferase PMT5)
- PMT6 (dolichyl-phosphate-mannose-protein mannosyltransferase PMT6)
- SMP3 (glycosylphosphatidylinositol-alpha 1,2 mannosyltransferase)
- SUR1 (mannosylinositol phosphorylceramide synthase catalytic subunit SUR1)
- VAN1 (Van1p)
- YUR1 (mannosyltransferase YUR1)

Gene set: mannosyltransferase activity (GO:0000030)
